Relations of Homo sapiens UBA7 in curated interaction databases, through Pathway Commons

UBA7 interacts with ABCB1 (BioGRID) [PMID 23465077]; FAS (HPRD) [PMID 8940097]; FBXO15 (BioGRID) [PMID 23465077]; FOXA1 (IntAct/BioGRID) [PMID 25609649]; FOXK1 (IntAct/BioGRID) [PMID 25609649]; FOXP4 (IntAct/BioGRID) [PMID 25609649]; GRIP1 (BioGRID) [PMID 33961781]; ISG15 (IntAct/DIP/BioGRID/HPRD) [PMID 14976209, 16009940, 16189514, 16872604, 16884686, 17597759 and 6 more]; LCOR (IntAct) [PMID 35914814]; PPM1B (HPRD) [PMID 16872604]; RSPH1 (IntAct) [PMID 35914814]; SEM1 (IntAct/BioGRID) [PMID 24811749]; STMN3 (BioGRID) [PMID 33961781]; TARDBP (IntAct) [PMID 32814053]; TRIM67 (BioGRID) [PMID 36215168]; UBE2E1 (BioGRID) [PMID 16428300]; UBE2E2 (HPRD) [PMID 16872604]; UBE2L3 (BioGRID) [PMID 18583345, 19250909]; UBE2L6 (BioGRID) [PMID 18583345, 19250909].